Gene set: positive regulation of hair cycle
Species: Homo sapiens
Database: Harmonizome dataset GO Biological Process Annotations 2015
Description: Any process that activates or increases the frequency, rate or extent of the cyclical phases of growth (anagen), regression (catagen), quiescence (telogen), and shedding (exogen) in the life of a hair. (Gene Ontology, GO_0042635)
Link: http://amigo.geneontology.org/amigo/term/GO:0042635
Set type: biological process

Genes (9):
- KRT17 (keratin 17)
- FST (follistatin)
- HPSE (heparanase)
- GAL (galanin and GMAP prepropeptide)
- WNT10B (Wnt family member 10B)
- TNF (tumor necrosis factor)
- TRADD (TNFRSF1A associated via death domain)
- TGFB2 (transforming growth factor beta 2)
- MSX2 (msh homeobox 2)
